Gene list: protein tetramerization (GO:0051262)
Species: Danio rerio
Database: FishEnrichr library GO Biological Process 2018
Set type: genes annotated to a Gene Ontology biological process

Genes (11):
atp5if1a, atp5if1b, cbr4, cpsf6, farsa, nudt21, tdo2a, tdo2b, tp53, uox, usp16
